Organism: Rattus norvegicus
Source: miEAA, miRBase Seed family mature

microRNAs (1):
rno-miR-338-5p

microRNA set: ACAAUAU
